# caffeic acid TTD 00002640

Organism: Homo sapiens
Source: Enrichr library DSigDB
Set type: genes related to a drug: targets, kinase assay hits, perturbation signatures and literature links
Resource: http://tanlab.ucdenver.edu/DSigDB/DSigDBv1.0/

Genes (14):
- GAPDH (glyceraldehyde-3-phosphate dehydrogenase)
- MCL1 (MCL1 apoptosis regulator, BCL2 family member)
- HSD17B10 (hydroxysteroid 17-beta dehydrogenase 10)
- MIF (macrophage migration inhibitory factor)
- ESR2 (estrogen receptor 2)
- GAA (alpha glucosidase)
- ALOX5 (arachidonate 5-lipoxygenase)
- GFER (growth factor, augmenter of liver regeneration)
- ALPL (alkaline phosphatase, biomineralization associated)
- GLS (glutaminase)
- HSP90AA1 (heat shock protein 90 alpha family class A member 1)
- KDM4E (lysine demethylase 4E)
- MPI (mannose phosphate isomerase)
- EHMT2 (euchromatic histone lysine methyltransferase 2)
